GO term: metalloendopeptidase activity
Species: Mus musculus
Database: Gene Ontology annotations
Description: Catalysis of the hydrolysis of internal, alpha-peptide bonds in a polypeptide chain by a mechanism in which water acts as a nucleophile, one or two metal ions hold the water molecule in place, and charged amino acid side chains are ligands for the metal ions.
Identifier: GO:0004222
Parent terms: is a endopeptidase activity; is a metallopeptidase activity
Child terms with annotated genes: metalloendopeptidase activity involved in amyloid precursor protein catabolic process (4)
Aspect: molecular function
Evidence codes: EXP inferred from experiment; IBA biological aspect of ancestor; IDA direct assay; IEA electronic annotation; IMP mutant phenotype; ISA sequence alignment; ISO sequence orthology; ISS sequence or structural similarity; NAS non-traceable author statement; TAS traceable author statement

Genes annotated directly (39):
- Astl (astacin like metalloendopeptidase): enables, IEA; ISS; IBA
- Ece2 (endothelin converting enzyme 2): enables, IEA; ISS
- Trabd2b (TraB domain containing 2B): enables, ISS; IBA; IEA; ISO
- Ace (angiotensin I converting enzyme): enables, ISS; IEA; ISO
- Adam33 (a disintegrin and metallopeptidase domain 33): enables, NAS PMID:11814695; IEA; IBA
- Adam17 (a disintegrin and metallopeptidase domain 17): enables, IMP (part of signaling receptor ligand precursor processing; occurs in plasma membrane) PMID:14993236; TAS; IEA; ISS; 4 more
- Adamts5 (ADAM metallopeptidase with thrombospondin type 1 motif 5): enables, TAS (part of aortic valve morphogenesis; part of extracellular matrix organization; part of pulmonary valve morphogenesis; part of extracellular matrix organization; part of endocardial cushion morphogenesis) PMID:23531444; IEA; ISS; IBA; 1 more
- Mbtps1 (membrane-bound transcription factor peptidase, site 1): enables, TAS
- Mmp28 (matrix metallopeptidase 28 (epilysin)): enables, IEA; ISO PMID:11574168
- Pmpca (peptidase (mitochondrial processing) alpha): contributes to, IEA; ISO | enables, IEA
- Pmpcb (peptidase (mitochondrial processing) beta): contributes to, ISO | enables, IEA; ISS; IBA; ISO
- Mmp24 (matrix metallopeptidase 24): enables, IDA PMID:24952463; IEA; IBA
- Mmel1 (membrane metalloendopeptidase like 1): enables, IEA; IBA; ISO; ISS PMID:10542292
- Adamts20 (ADAM metallopeptidase with thrombospondin type 1 motif 20): enables, IDA PMID:12562771; IDA PMID:18454205; IDA PMID:37169079; IEA; 1 more
- Mbtps2 (membrane-bound transcription factor peptidase, site 2): enables, TAS; IEA; IBA; ISO (part of membrane protein intracellular domain proteolysis); 1 more
- Mmp3 (matrix metallopeptidase 3): enables, TAS; IEA; ISS; IBA; 1 more
- Yme1l1 (YME1-like 1 (S. cerevisiae)): enables, IDA (has input Oma1; directly negatively regulates metalloendopeptidase activity) PMID:37816711; IEA
- Afg3l1 (AFG3-like AAA ATPase 1): enables, IEA; ISS; IBA; ISA PMID:11549317
- Zmpste24 (zinc metallopeptidase, STE24): enables, IDA PMID:11399759; IMP PMID:11399759; IMP (has input Lmna) PMID:12235369; IDA (has input Lmna) PMID:27462105; 2 more
- Ide (insulin degrading enzyme): enables, EXP PMID:12732730; EXP PMID:24847884; EXP PMID:9830016; IEA; 3 more
- Pappa (pregnancy-associated plasma protein A): enables, IBA; ISO
- Mmp14 (matrix metallopeptidase 14 (membrane-inserted)): enables, IMP PMID:10737763; IDA PMID:21572390; IMP (occurs in macrophage) PMID:24990232; IEA; 2 more
- Ecel1 (endothelin converting enzyme-like 1): enables, IDA PMID:10759559; IEA; IBA
- Mmp7 (matrix metallopeptidase 7): enables, TAS; IEA; IBA
- Sprtn (SprT-like N-terminal domain): enables, IMP PMID:41610251; IEA; IBA; ISO
- Mmp15 (matrix metallopeptidase 15): enables, IEA; IBA; ISS PMID:9048885
- Mmp2 (matrix metallopeptidase 2): enables, IDA PMID:12419962; IDA PMID:15212943; IEA; ISS; 2 more
- Adamts4 (ADAM metallopeptidase with thrombospondin type 1 motif 4): enables, IDA (has input Coch) PMID:23684986; IEA; IBA; ISO
- Oma1 (OMA1 zinc metallopeptidase): enables, IMP PMID:22433842; IDA PMID:24550258; IDA PMID:24719224; IDA (has input Opa1; part of mitochondrion organization) PMID:33200421; 3 more
- Mmp9 (matrix metallopeptidase 9): enables, IDA PMID:12419962; IDA PMID:14707083; IDA (has input Ninj1) PMID:23142597; IDA PMID:9291580; 4 more
- Thop1 (thimet oligopeptidase 1): enables, IDA PMID:10969067; IEA; IBA
- Mmp13 (matrix metallopeptidase 13): enables, IDA PMID:11953314; IDA PMID:14702107; IEA; IBA; 1 more
- Pitrm1 (pitrilysin metallepetidase 1): enables, ISS; IBA; IEA; ISO
- Adam9 (ADAM metallopeptidase domain 9): enables, IDA PMID:22480688; IEA; IBA; ISO
- Bmp1 (bone morphogenetic protein 1): enables, IDA PMID:19079247; TAS PMID:8951074; IEA; IBA
- Pappa2 (pappalysin 2): enables, ISO; IBA
- Mmp19 (matrix metallopeptidase 19): enables, IEA; IBA; ISO; ISS PMID:11054540
- Adam10 (a disintegrin and metallopeptidase domain 10): enables, TAS; IEA; ISS; IBA; 1 more
- Adamts1 (ADAM metallopeptidase with thrombospondin type 1 motif 1): enables, IDA (has input Acan) PMID:16061471; IMP (occurs in metanephros; has input Acan) PMID:16061471; IEA; ISO; 1 more

Genes annotated directly: enables, IEA; IBA (49):
Adam11, Adam12, Adam15, Adam18, Adam1a, Adam1b, Adam2, Adam20, Adam21, Adam22, Adam23, Adam24, Adam25, Adam26a, Adam26b, Adam28, Adam29, Adam3, Adam32, Adam34l, Adam39, Adam5, Adam6b, Adam7, Adam8,
Adamdec1, Adamts10, Adamts14, Adamts15, Adamts16, Adamts18, Adamts19, Adamts2, Adamts3, Adamts6, Adamts8, Mep1a, Mipep, Mmp10, Mmp11, Mmp17, Mmp21, Mmp25, Mmp8, Nrdc, Phex, Rce1, Tll1, Tll2

Genes annotated directly: enables, IEA (12):
Adamts17, Mmp27, Uqcrc2, Cirop, Gm4787, Adam30, Adam4, Lmln, Adam34, Adam6a, Ybey, Atp23

Genes annotated directly: enables, IEA; ISS; IBA; ISO (8):
- Adam19 (ADAM metallopeptidase domain 19)
- Adamts9 (ADAM metallopeptidase with thrombospondin type 1 motif 9)
- Afg3l2 (AFG3-like AAA ATPase 2)
- Eef1ece2 (Eef1akmt4-endothelin converting enzyme 2 readthrough)
- Kel (Kell metallo-endopeptidase)
- Mme (membrane metallo endopeptidase)
- Mmp23 (matrix metallopeptidase 23)
- Spg7 (SPG7, paraplegin matrix AAA peptidase subunit)

Genes annotated directly: enables, IEA; IBA; ISO (10):
- Adamts12 (ADAM metallopeptidase with thrombospondin type 1 motif 12)
- Adamts13 (ADAM metallopeptidase with thrombospondin type 1 motif 13)
- Adamts7 (ADAM metallopeptidase with thrombospondin type 1 motif 7)
- Ece1 (endothelin converting enzyme 1)
- Mep1b (meprin 1 beta)
- Mmp12 (matrix metallopeptidase 12)
- Mmp16 (matrix metallopeptidase 16)
- Mmp1b (matrix metallopeptidase 1b (interstitial collagenase))
- Mmp20 (matrix metallopeptidase 20 (enamelysin))
- Nln (neurolysin (metallopeptidase M3 family))

Shown not to apply (1):
- Adamtsl2 (ADAMTS-like 2): enables, IBA
